Gene set: Thyrotropin-releasing hormone receptor signaling pathway
Species: Homo sapiens
Database: Harmonizome dataset PANTHER Pathways
Link: http://www.pantherdb.org/pathway/pathDetail.do?clsAccession=P04394
Set type: pathway
Association: protein-pathway associations from curated pathways
Measurement: association by literature curation

Genes (41):
- CACNA1A (calcium voltage-gated channel subunit alpha1 A)
- CACNA1B (calcium voltage-gated channel subunit alpha1 B)
- CACNA1E (calcium voltage-gated channel subunit alpha1 E)
- CACNB1 (calcium voltage-gated channel auxiliary subunit beta 1)
- CACNB2 (calcium voltage-gated channel auxiliary subunit beta 2)
- CACNB3 (calcium voltage-gated channel auxiliary subunit beta 3)
- CACNB4 (calcium voltage-gated channel auxiliary subunit beta 4)
- CGA (glycoprotein hormones, alpha polypeptide)
- GNA11 (G protein subunit alpha 11)
- GNA14 (G protein subunit alpha 14)
- GNAQ (G protein subunit alpha q)
- PLCB1 (phospholipase C beta 1)
- PLCB2 (phospholipase C beta 2)
- PLCB3 (phospholipase C beta 3)
- PLCB4 (phospholipase C beta 4)
- PLCD1 (phospholipase C delta 1)
- PLCD4 (phospholipase C delta 4)
- PLCE1 (phospholipase C epsilon 1)
- PLCG1 (phospholipase C gamma 1)
- PLCG2 (phospholipase C gamma 2)
- PLCZ1 (phospholipase C zeta 1)
- PRKCA (protein kinase C alpha)
- PRKCB (protein kinase C beta)
- PRKCD (protein kinase C delta)
- PRKCE (protein kinase C epsilon)
- PRKCG (protein kinase C gamma)
- PRKCH (protein kinase C eta)
- PRKCI (protein kinase C iota)
- PRKCQ (protein kinase C theta)
- PRKCZ (protein kinase C zeta)
- SNAP23 (synaptosome associated protein 23)
- SNAP25 (synaptosome associated protein 25)
- SNAP29 (synaptosome associated protein 29)
- STX3 (syntaxin 3)
- TRH (thyrotropin releasing hormone)
- TRHR (thyrotropin releasing hormone receptor)
- TSHB (thyroid stimulating hormone subunit beta)
- VAMP1 (vesicle associated membrane protein 1)
- VAMP2 (vesicle associated membrane protein 2)
- VAMP3 (vesicle associated membrane protein 3)
- VAMP8 (vesicle associated membrane protein 8)
